# TG(18:1(11Z)/18:1(11Z)/20:5(5Z,8Z,11Z,14Z,17Z))

Organism: Homo sapiens
Source: Harmonizome dataset HMDB Metabolites of Enzymes
Set type: metabolite
Association: protein-metabolite associations by manual literature curation
Measurement: association by literature curation

Genes (34):
APOA1, APOA4, APOA5, APOB, APOC3, APOE, CD36, CEL, CES1, CETP, CPT1A, CPT1B, CPT2, DGAT1, DGAT2, LIPA, LIPC, LIPE, LIPF, LIPG, LPL, MGLL, MOGAT1, MOGAT2, MOGAT3,
MTTP, P4HB, PLB1, PNLIP, PNLIPRP1, PNLIPRP2, PNPLA3, PNPLA4, SLC27A1

Link: http://www.hmdb.ca/metabolites/HMDB49278
